microRNA set: CYP2B6
Species: Homo sapiens
Database: miEAA, miRTarBase mature

microRNAs (42):
hsa-miR-6086, hsa-miR-660-3p, hsa-miR-377-5p, hsa-miR-4707-5p, hsa-miR-6800-3p, hsa-miR-5587-3p, hsa-miR-3689d, hsa-miR-7110-5p, hsa-miR-7847-3p, hsa-miR-4787-5p, hsa-miR-3692-3p, hsa-miR-5088-3p, hsa-miR-6752-5p, hsa-miR-6842-5p, hsa-miR-6866-3p, hsa-miR-25-3p, hsa-miR-608, hsa-miR-4685-3p, hsa-miR-6867-3p, hsa-miR-188-5p, hsa-miR-587, hsa-miR-4667-3p, hsa-miR-4287, hsa-miR-6516-5p, hsa-miR-4651,
hsa-miR-20a-3p, hsa-miR-1470, hsa-miR-6880-5p, hsa-miR-1224-3p, hsa-miR-6745, hsa-miR-6499-3p, hsa-miR-6763-3p, hsa-miR-7113-3p, hsa-let-7e-5p, hsa-miR-5193, hsa-miR-6851-5p, hsa-miR-363-5p, hsa-miR-4537, hsa-miR-455-3p, hsa-miR-4772-3p, hsa-miR-1247-5p, hsa-miR-498-5p
